Drug targets in DrugBank (Homo sapiens), drug, status and target genes

(R)-1-Para-Nitro-Phenyl-2-Azido-Ethanol (experimental): LGALS9
Buserelin (approved): LHCGR, GNRHR
Cetrorelix (approved): LHCGR, GNRHR
Choriogonadotropin alfa (approved): LHCGR, FSHR
Chorionic Gonadotropin (Human) (approved): LHCGR
Lutropin alfa (approved): LHCGR
Menotropins (approved): LHCGR, FSHR
Bleomycin (approved): LIG3, LIG1
Benzyl benzoate (approved): LIPE
Undecyl-Phosphinic Acid Butyl Ester (experimental): LIPF
Cetilistat (status not stated): LIPG, PNLIP, LIPF
Aminocaproic acid (approved): LPA, PLAT, PLG
BMS-986020 (status not stated): LPAR1
BMS-986278 (status not stated): LPAR1
Fipaxalparant (status not stated): LPAR1, LPAR3
Insulin human (approved): LRP2, CPE, CCN3, IGFBP7, INSR, IGF1R
Lanosterol (experimental): LSS
R048-8071 (experimental): LSS
(2S)-2-amino-5-oxo-5-[(4-phenylmethoxyphenyl)amino]pentanoic acid (experimental): LTA4H
(4-fluorophenyl)(pyridin-4-yl)methanone (experimental): LTA4H
(R)-pyridin-4-yl[4-(2-pyrrolidin-1-ylethoxy)phenyl]methanol (experimental): LTA4H
1-(2,2'-bithiophen-5-yl)methanamine (experimental): LTA4H
1-(4-thiophen-2-ylphenyl)methanamine (experimental): LTA4H
4-amino-N-[4-(benzyloxy)phenyl]butanamide (experimental): LTA4H
5-[2-(1H-pyrrol-1-yl)ethoxy]-1H-indole (experimental): LTA4H
5-[2-(4-hydroxyphenyl)ethyl]benzene-1,3-diol (experimental): LTA4H
Acebilustat (status not stated): LTA4H
DG051 (status not stated): LTA4H
N-(pyridin-3-ylmethyl)aniline (experimental): LTA4H
N-[4-(benzyloxy)phenyl]glycinamide (experimental): LTA4H
N-benzyl-4-[(2R)-pyrrolidin-2-ylmethoxy]aniline (experimental): LTA4H
N-methyl-1-(2-thiophen-2-ylphenyl)methanamine (experimental): LTA4H
Ubenimex (status not stated): LTA4H
{4-[(2R)-pyrrolidin-2-ylmethoxy]phenyl}(4-thiophen-3-ylphenyl)methanone (experimental): LTA4H
Amelubant (status not stated): LTB4R, LTB4R2
CP-195543 (status not stated): LTB4R
Etalocib (status not stated): LTB4R
Leukotriene B4 (status not stated): LTB4R, PPARA, LTB4R2
SC 41930 (status not stated): LTB4R, LTB4R2
(R)-Atenolol (experimental): LTF, PLA2G2E
